GJD2 (Homo sapiens): relations recorded in curated interaction databases

GJD2 interacts with LNX1 (BioGRID) [PMID 30295974]; LNX2 (BioGRID) [PMID 30295974].